Organism: Homo sapiens
Source: Harmonizome dataset MotifMap Predicted Transcription Factor Targets
Set type: transcription factor
Association: target gene-transcription factor associations predicted using known transcription factor binding site motifs
Measurement: association by computational motif search

Genes (14):
ADRA1A, DBX1, ETV6, INAVA, IRX6, LMO3, LOC100130899, MITF, PPP1R1B, SGK2, THTPA, TMEM178A, TTLL11, UPP2

Set: K-2b
